pharynx (part 1 of 2)
Mus musculus, Alliance of Genome Resources curated wild-type expression

Identifier: EMAPA:16706
Parent terms: part of gut; part of foregut
Child terms with annotated genes: pharynx mesenchyme (130); pharynx epithelium (99); pharynx vascular element (2); tongue (2923); pharynx skeleton (68); pharynx skeletal muscle (4); oropharynx (12); pharynx mucosa (99); pharynx muscularis (1); hyoid cartilage primordium (19)
Aspect: anatomical structure
Further genes annotated only to more specific terms: 2432

Genes expressed here (691):
- Aadac: (TS22, RNA in situ) PMID:14681479
- Aass: (TS22, RNA in situ) PMID:14681479
- Abcc4: (TS22, RNA in situ) PMID:14681479
- Abcf2: (TS22, RNA in situ) PMID:14681479
- Abcg1: (TS22, RNA in situ) PMID:14681479
- Acaa2: (TS22, RNA in situ) PMID:14681479
- Acaca: (TS22, RNA in situ) PMID:14681479
- Acad8: (TS22, RNA in situ) PMID:14681479
- Acad9 (acyl-Coenzyme A dehydrogenase family, member 9): (TS22, RNA in situ) PMID:14681479
- Acadm: (TS22, RNA in situ) PMID:14681479
- Acadsb: (TS22, RNA in situ) PMID:14681479
- Acat2: (TS22, RNA in situ) PMID:14681479
- Acly: (TS22, RNA in situ) PMID:14681479
- Aco2: (TS22, RNA in situ) PMID:14681479
- Acot2: (TS22, RNA in situ) PMID:14681479
- Acp5: (TS26, RNA in situ) PMID:10853965
- Acsl1: (TS23, RNA in situ) PMID:21267068; (TS22, RNA in situ) PMID:14681479
- Acsl3: (TS22, RNA in situ) PMID:14681479
- Acsl5: (TS22, RNA in situ) PMID:14681479; (TS23, RNA in situ) PMID:21267068
- Acss2: (TS22, RNA in situ) PMID:14681479
- Actc1: (TS22, RNA in situ) PMID:14681479
- Actr10: (TS22, RNA in situ) PMID:14681479
- Acvr1b: (TS20, RNA in situ) PMID:7577669
- Acvr2b: (TS23, RNA in situ) PMID:21267068
- Acvrl1: (TS28, knock-in reporter)
- Adar: (TS22, RNA in situ) PMID:14681479
- Adat1: (TS22, RNA in situ) PMID:14681479
- Adcy4: (TS22, RNA in situ) PMID:14681479
- Adcy7: (TS22, RNA in situ) PMID:14681479
- Adcy9: (TS22, RNA in situ) PMID:14681479
- Adh7: (TS22, RNA in situ) PMID:14681479
- Adi1: (TS22, RNA in situ) PMID:14681479
- Adss2 (adenylosuccinate synthase 2): (TS22, RNA in situ) PMID:14681479
- Aff4 (AF4/FMR2 family, member 4): (TS22, RNA in situ) PMID:14681479
- Agpat3 (1-acylglycerol-3-phosphate O-acyltransferase 3): (TS22, RNA in situ) PMID:14681479
- Ahnak: (TS17, RNA in situ) PMID:11284963
- Ak2: (TS22, RNA in situ) PMID:14681479
- Ak4: (TS22, RNA in situ) PMID:14681479
- Akap8: (TS22, RNA in situ) PMID:14681479
- Aldh1a1: (TS22, RNA in situ) PMID:14681479
- Aldh1a2: (TS21, RNA in situ) PMID:9106168; (TS22, RNA in situ) PMID:14681479
- Aldh1a3: (TS22, RNA in situ) PMID:14681479
- Aldh3a2: (TS22, RNA in situ) PMID:14681479
- Aldh4a1: (TS22, RNA in situ) PMID:14681479
- Aldh7a1: (TS22, RNA in situ) PMID:14681479
- Aldoa: (TS22, RNA in situ) PMID:14681479
- Alox12e (arachidonate lipoxygenase, epidermal): (TS22, RNA in situ) PMID:14681479
- Alox15: (TS22, RNA in situ) PMID:14681479
- Amd1: (TS22, RNA in situ) PMID:14681479
- Amd2: (TS22, RNA in situ) PMID:14681479
- Ano1: (TS22, RNA in situ) PMID:14681479
- Anp32a: (TS22, RNA in situ) PMID:14681479
- Anxa11: (TS22, RNA in situ) PMID:14681479
- Ap2m1: (TS22, RNA in situ) PMID:14681479
- Apobec3: (TS22, RNA in situ) PMID:14681479
- App: (TS22, RNA in situ) PMID:14681479
- Arf3: (TS22, RNA in situ) PMID:14681479
- Arhgap11a: (TS22, RNA in situ) PMID:14681479
- Arhgap5: (TS22, RNA in situ) PMID:17953485; (TS22, RNA in situ) PMID:14681479
- Arid1a (AT-rich interaction domain 1A): (TS22, RNA in situ) PMID:14681479
- Arid1b: (TS22, RNA in situ) PMID:14681479
- Arl8b: (TS23, RNA in situ) PMID:21267068
- Atp1a1: (TS22, RNA in situ) PMID:14681479
- Atp1b1: (TS22, RNA in situ) PMID:14681479
- Atp5f1a: (TS22, RNA in situ) PMID:14681479
- Atp5mc3: (TS22, RNA in situ) PMID:14681479
- Atp5mg: (TS22, RNA in situ) PMID:14681479
- Atp5pd: (TS22, RNA in situ) PMID:14681479
- Atp5pf: (TS22, RNA in situ) PMID:14681479
- Atp6v0a4: (TS22, RNA in situ) PMID:14681479
- Atp6v1d: (TS22, RNA in situ) PMID:14681479
- Atp6v1g1: (TS22, RNA in situ) PMID:14681479
- Atp7b: (TS22, RNA in situ) PMID:14681479
- Auts2: (TS22, RNA in situ) PMID:14681479
- Avp: (TS22, RNA in situ) PMID:14681479; (TS22, RNA in situ) PMID:17953485
- Avpi1: (TS23, RNA in situ) PMID:21267068
- Bambi: (TS22, RNA in situ) PMID:14681479
- Bcat2: (TS22, RNA in situ) PMID:14681479
- Bckdhb: (TS22, RNA in situ) PMID:14681479
- Bdnf: (TS22, RNA in situ) PMID:14681479; (TS22, RNA in situ) PMID:17953485
- Birc5 (baculoviral IAP repeat-containing 5): (TS22, RNA in situ) PMID:14681479
- Bmi1: (TS22, RNA in situ) PMID:14681479
- Bmp4: (TS15, knock-in reporter) PMID:16517216; (TS17, knock-in reporter) PMID:16517216; 1 more
- Bmpr1a: (TS22, RNA in situ) PMID:14681479
- Bnip3l: (TS22, RNA in situ) PMID:14681479
- Brwd1: (TS22, RNA in situ) PMID:14681479
- Btf3l4: (TS22, RNA in situ) PMID:14681479
- Btg3: (TS22, RNA in situ) PMID:14681479
- Bub1: (TS22, RNA in situ) PMID:14681479
- Bub1b: (TS22, RNA in situ) PMID:14681479
- C1galt1 (core 1 synthase, glycoprotein-N-acetylgalactosamine 3-beta-galactosyltransferase, 1): (TS22, RNA in situ) PMID:14681479
- Ca10: (TS22, RNA in situ) PMID:14681479
- Ca15: (TS22, RNA in situ) PMID:14681479
- Cad (carbamoyl-phosphate synthetase 2, aspartate transcarbamylase, and dihydroorotase): (TS22, RNA in situ) PMID:14681479
- Calm1: (TS22, RNA in situ) PMID:14681479
- Calm2: (TS22, RNA in situ) PMID:14681479
- Calm3: (TS22, RNA in situ) PMID:14681479
- Camk2g: (TS22, RNA in situ) PMID:14681479
- Cars1: (TS22, RNA in situ) PMID:14681479
- Cbfb: (TS22, RNA in situ) PMID:14681479
- Cbr2: (TS22, RNA in situ) PMID:14681479
- Cbx1: (TS22, RNA in situ) PMID:14681479
- Cbx5: (TS22, RNA in situ) PMID:14681479
- Ccna2: (TS22, RNA in situ) PMID:14681479
- Ccnd2: (TS22, RNA in situ) PMID:14681479
- Ccnl2 (cyclin L2): (TS22, RNA in situ) PMID:14681479
- Cd248: (TS19, knock-in reporter) PMID:21402174
- Cd38: (TS22, RNA in situ) PMID:14681479
- Cd81 (CD81 antigen): (TS22, RNA in situ) PMID:14681479
- Cd96: (TS15, RNA in situ) PMID:17847009; (TS16, RNA in situ) PMID:17847009
- Cdc14a: (TS22, RNA in situ) PMID:14681479
- Cdca7: (TS22, RNA in situ) PMID:14681479
- Cdh1 (cadherin 1): (TS17, knock-in reporter) PMID:15673570; (TS22, RNA in situ) PMID:14681479
- Cdh13: (TS22, RNA in situ) PMID:14681479; (TS22, RNA in situ) PMID:17953485
- Cdh2: (TS22, RNA in situ) PMID:14681479
- Cdh3: (TS22, RNA in situ) PMID:14681479
- Cdh5: (TS22, RNA in situ) PMID:14681479
- Cdh6: (TS22, RNA in situ) PMID:14681479
- Cdh8: (TS22, RNA in situ) PMID:14681479; (TS22, RNA in situ) PMID:17953485
- Cdk1: (TS22, RNA in situ) PMID:14681479
- Cdk11b (cyclin dependent kinase 11B): (TS22, RNA in situ) PMID:14681479
- Cdk14: (TS22, RNA in situ) PMID:14681479
- Cdk4 (cyclin dependent kinase 4): (TS22, RNA in situ) PMID:14681479
- Cdkn2c: (TS22, RNA in situ) PMID:14681479
- Cds1: (TS22, RNA in situ) PMID:14681479
- Cerk: (TS22, RNA in situ) PMID:14681479
- Ces1c: (TS22, RNA in situ) PMID:14681479
- Ces1d: (TS22, RNA in situ) PMID:14681479
- Ces1e: (TS22, RNA in situ) PMID:14681479
- Ces2g: (TS22, RNA in situ) PMID:14681479
- Cfap206: (TS25, RNA in situ) PMID:32376681
- Chad: (TS22, RNA in situ) PMID:26077908
- Chaf1b (chromatin assembly factor 1, subunit B): (TS22, RNA in situ) PMID:14681479
- Chd2: (TS22, RNA in situ) PMID:14681479
- Chrd: (TS22, RNA in situ) PMID:14681479
- Chrm3: (TS22, RNA in situ) PMID:14681479
- Chrna5: (TS23, RNA in situ) PMID:21267068
- Chrnb2: (TS22, RNA in situ) PMID:14681479
- Chst2: (TS22, RNA in situ) PMID:14681479
- Chst5: (TS22, RNA in situ) PMID:14681479
- Cldn8: (TS22, RNA in situ) PMID:14681479
- Cmas (cytidine monophospho-N-acetylneuraminic acid synthetase): (TS22, RNA in situ) PMID:14681479
- Cmtm8 (CKLF-like MARVEL transmembrane domain containing 8): (TS23, RNA in situ) PMID:21267068
- Cnih1: (TS22, RNA in situ) PMID:14681479
- Cnot1: (TS22, RNA in situ) PMID:14681479
- Cnot6: (TS22, RNA in situ) PMID:14681479
- Cntf: (TS22, RNA in situ) PMID:14681479; (TS22, RNA in situ) PMID:17953485
- Col18a1: (TS22, RNA in situ) PMID:14681479
- Col23a1: (TS22, RNA in situ) PMID:16728390
- Comt: (TS22, RNA in situ) PMID:14681479
- Cox4i1: (TS22, RNA in situ) PMID:14681479
- Cox6b1: (TS22, RNA in situ) PMID:14681479
- Cox6c: (TS22, RNA in situ) PMID:14681479
- Coxfa4: (TS22, RNA in situ) PMID:14681479
- Cpd: (TS22, RNA in situ) PMID:14681479
- Cpe: (TS22, RNA in situ) PMID:14681479
- Cpt1a: (TS22, RNA in situ) PMID:14681479
- Cpxm1: (TS22, RNA in situ) PMID:14681479
- Crabp1: (TS22, RNA in situ) PMID:14681479; (TS15, RNA in situ) PMID:19609448
- Crat: (TS22, RNA in situ) PMID:14681479
- Crb1 (crumbs family member 1, photoreceptor morphogenesis associated): (TS22, RNA in situ) PMID:14681479
- Cryzl1: (TS22, RNA in situ) PMID:14681479
- Cs: (TS22, RNA in situ) PMID:14681479
- Csl: (TS22, RNA in situ) PMID:14681479
- Cstb: (TS22, RNA in situ) PMID:14681479
- Ctnna1: (TS22, RNA in situ) PMID:14681479
- Ctnnb1: (TS22, RNA in situ) PMID:14681479
- Cux1: (TS22, RNA in situ) PMID:14681479
- Cxcl12: (TS22, RNA in situ) PMID:14681479
- Cyp26b1: (TS22, RNA in situ) PMID:14681479
- Cyp2f2: (TS22, RNA in situ) PMID:14681479
- Cyp4f13: (TS22, RNA in situ) PMID:14681479
- D16Ertd472e (DNA segment, Chr 16, ERATO Doi 472, expressed): (TS22, RNA in situ) PMID:14681479
- Dach2: (TS15, RT-PCR) PMID:18023262
- Dars1: (TS22, RNA in situ) PMID:14681479
- Dazap1: (TS22, RNA in situ) PMID:14681479
- Dbt: (TS22, RNA in situ) PMID:14681479
- Dcn (decorin): (TS22, RNA in situ) PMID:14681479
- Ddo: (TS22, RNA in situ) PMID:14681479
- Ddx3x: (TS22, RNA in situ) PMID:14681479
- Ddx5: (TS22, RNA in situ) PMID:14681479
- Dgat2: (TS22, RNA in situ) PMID:14681479
- Dgka: (TS23, RNA in situ) PMID:21267068; (TS22, RNA in situ) PMID:14681479
- Dicer1: (TS22, RNA in situ) PMID:14681479
- Dkk4 (dickkopf WNT signaling pathway inhibitor 4): (TS22, RNA in situ) PMID:14681479
- Dld: (TS22, RNA in situ) PMID:14681479
- Dlk2: (TS23, RNA in situ) PMID:21267068
- Dlst: (TS22, RNA in situ) PMID:14681479
- Dlx3: (TS22, RNA in situ) PMID:14681479
- Dlx5: (TS22, RNA in situ) PMID:14681479
- Dnajb9: (TS22, RNA in situ) PMID:14681479
- Dpm1 (dolichyl-phosphate mannosyltransferase subunit 1, catalytic): (TS22, RNA in situ) PMID:14681479
- Dpyd: (TS22, RNA in situ) PMID:14681479
- Dpysl4: (TS22, RNA in situ) PMID:14681479
- Dtd1: (TS22, RNA in situ) PMID:14681479
- Dusp14: (TS22, RNA in situ) PMID:14681479
- Dusp16: (TS22, RNA in situ) PMID:14681479
- Dusp9: (TS22, RNA in situ) PMID:14681479
- Dyrk3: (TS23, RNA in situ) PMID:21267068
- E2f3: (TS22, RNA in situ) PMID:14681479
- E2f4 (E2F transcription factor 4): (TS22, RNA in situ) PMID:14681479
- E4f1: (TS22, RNA in situ) PMID:14681479
- Efna1: (TS22, RNA in situ) PMID:14681479
- Efna3: (TS22, RNA in situ) PMID:14681479
- Efna5: (TS22, RNA in situ) PMID:14681479
- Ehmt2: (TS22, RNA in situ) PMID:14681479
- Elavl2: (TS23, RNA in situ) PMID:21267068
- Elf1: (TS22, RNA in situ) PMID:14681479
- Eno1: (TS22, RNA in situ) PMID:14681479
- Eno2: (TS22, RNA in situ) PMID:14681479
- Enpp2: (TS22, RNA in situ) PMID:14681479
- Entpd1: (TS22, RNA in situ) PMID:14681479
- Entpd3: (TS22, RNA in situ) PMID:14681479
- Entpd6: (TS22, RNA in situ) PMID:14681479
- Epcam (epithelial cell adhesion molecule): (TS22, RNA in situ) PMID:14681479; (TS15, RNA in situ) PMID:22266179
- Epha7: (TS22, RNA in situ) PMID:14681479
- Erg: (TS22, RNA in situ) PMID:14681479
- Erh: (TS22, RNA in situ) PMID:14681479
- Esco2: (TS22, RNA in situ) PMID:14681479
- Esr1: (TS22, RNA in situ) PMID:14681479
- Etfa (electron transferring flavoprotein, alpha polypeptide): (TS22, RNA in situ) PMID:14681479
- Ets1: (TS22, RNA in situ) PMID:14681479
- Ezr: (TS22, RNA in situ) PMID:14681479
- Fam114a2: (TS22, RNA in situ) PMID:14681479
- Fars2 (phenylalanine-tRNA synthetase 2, mitochondrial): (TS22, RNA in situ) PMID:14681479
- Farsa: (TS22, RNA in situ) PMID:14681479
- Farsb: (TS22, RNA in situ) PMID:14681479
- Fbln7: (TS23, RNA in situ) PMID:21267068
- Fgf13: (TS22, RNA in situ) PMID:14681479
- Fgf9: (TS17, RNA in situ) PMID:10474167
- Fgfr1: (TS17, RNA in situ) PMID:1667382
- Fgfr2: (TS22, RNA in situ) PMID:14681479; (TS17, RNA in situ) PMID:1667382
- Fgfr3: (TS22, RNA in situ) PMID:14681479
- Fgfr4: (TS22, RNA in situ) PMID:14681479
- Fh1: (TS22, RNA in situ) PMID:14681479
- Fkbp3: (TS22, RNA in situ) PMID:14681479
- Flot1: (TS22, RNA in situ) PMID:14681479
- Fmo2: (TS22, RNA in situ) PMID:14681479
- Foxa1: (TS22, RNA in situ) PMID:14681479; (TS22, RNA in situ) PMID:8187630; 7 more
- Foxa2: (TS15, knock-in reporter) PMID:8069910; (TS17, immunohistochemistry) PMID:15567715; 5 more
- Foxd1: (TS22, RNA in situ) PMID:14681479
- Foxf1: (TS21, RNA in situ) PMID:9486531
- Foxf2: (TS22, RNA in situ) PMID:14681479
- Foxj1: (TS22, RNA in situ) PMID:14681479
- Foxm1: (TS22, RNA in situ) PMID:14681479
- Foxo1: (TS15, RT-PCR) PMID:18023262
- Frat2: (TS22, RNA in situ) PMID:14681479
- Fzd1: (TS22, RNA in situ) PMID:14681479
- Fzd10: (TS22, RNA in situ) PMID:14681479
- Fzd3: (TS22, RNA in situ) PMID:14681479
- Fzd6: (TS22, RNA in situ) PMID:14681479
- Fzd7: (TS22, RNA in situ) PMID:14681479
- G3bp1: (TS22, RNA in situ) PMID:14681479
- Gabpa: (TS22, RNA in situ) PMID:14681479
- Gabrb1: (TS22, RNA in situ) PMID:17953485; (TS22, RNA in situ) PMID:14681479
- Gad2: (TS22, RNA in situ) PMID:14681479; (TS22, RNA in situ) PMID:17953485
- Gadd45g: (TS22, RNA in situ) PMID:14681479
- Galnt1: (TS22, RNA in situ) PMID:14681479
- Galnt18: (TS22, RNA in situ) PMID:14681479
- Gan (giant axonal neuropathy): (TS22, RNA in situ) PMID:14681479
- Gapdh: (TS22, RNA in situ) PMID:14681479
- Gart: (TS22, RNA in situ) PMID:14681479
- Gas5 (growth arrest specific 5): (TS22, RNA in situ) PMID:14681479
- Gata2: (TS22, RNA in situ) PMID:14681479
- Gcat: (TS22, RNA in situ) PMID:14681479
- Gch1: (TS22, RNA in situ) PMID:14681479
- Gclc: (TS22, RNA in situ) PMID:14681479
- Gcnt2: (TS22, RNA in situ) PMID:14681479
- Gdi2: (TS22, RNA in situ) PMID:14681479
- Ghitm: (TS22, RNA in situ) PMID:14681479
- Gins1: (TS22, RNA in situ) PMID:14681479
- Gja1: (TS18, immunohistochemistry) PMID:1315676; (TS15, immunohistochemistry) PMID:1315676; 3 more
- Gjb2: (TS22, RNA in situ) PMID:14681479
- Glul: (TS22, RNA in situ) PMID:14681479
- Gm20186: (TS22, RNA in situ) PMID:14681479
- Gmppb: (TS22, RNA in situ) PMID:14681479
- Gmpr: (TS22, RNA in situ) PMID:14681479
- Gmps: (TS22, RNA in situ) PMID:14681479
- Gnai2: (TS22, RNA in situ) PMID:14681479
- Gnpat: (TS22, RNA in situ) PMID:14681479
- Golga4: (TS22, RNA in situ) PMID:14681479
- Got2: (TS22, RNA in situ) PMID:14681479
- Gpx6: (TS22, RNA in situ) PMID:14681479
- Gpx8: (TS22, RNA in situ) PMID:14681479
- Grhl2: (TS22, RNA in situ) PMID:14681479
- Gsc: (TS17, RNA in situ) PMID:8101169
- Gsn: (TS22, RNA in situ) PMID:14681479
- Gsta4: (TS22, RNA in situ) PMID:14681479
- Gstm2: (TS22, RNA in situ) PMID:14681479
- Gtf3c2: (TS22, RNA in situ) PMID:14681479
- Gys1: (TS22, RNA in situ) PMID:14681479
- H2bc4: (TS22, RNA in situ) PMID:14681479
- Hacd1 (3-hydroxyacyl-CoA dehydratase 1): (TS21, RNA in situ) PMID:10644438
- Hadha: (TS22, RNA in situ) PMID:14681479
- Hagh: (TS22, RNA in situ) PMID:14681479
- Hap1: (TS22, RNA in situ) PMID:14681479
- Hars1 (histidyl-tRNA synthetase 1): (TS22, RNA in situ) PMID:14681479
- Hes6: (TS22, RNA in situ) PMID:14681479
- Hhip: (TS23, RNA in situ) PMID:21267068
- Hipk2: (TS15, RNA in situ) PMID:16537918; (TS22, RNA in situ) PMID:14681479
- Hk2 (hexokinase 2): (TS22, RNA in situ) PMID:14681479
- Hmgn1: (TS22, RNA in situ) PMID:14681479
- Hnf1b: (TS22, RNA in situ) PMID:14681479
- Hnrnpdl: (TS22, RNA in situ) PMID:14681479
- Homer1: (TS22, RNA in situ) PMID:14681479
- Hoxa3: (TS20, RNA in situ) PMID:2904354; (TS20, RNA in situ); 1 more
- Hoxb1: (TS15, RNA in situ) PMID:1983472
- Hoxb4: (TS20, RNA in situ) PMID:2576400
- Hoxb5: (TS16, immunohistochemistry) PMID:8703472; (TS16, RNA in situ) PMID:8703472
- Hoxd4: (TS20, RNA in situ) PMID:2576400
- Hprt1: (TS22, RNA in situ) PMID:14681479
- Hs6st1: (TS22, RNA in situ) PMID:14681479
- Hsd11b1: (TS22, RNA in situ) PMID:14681479
- Hsd17b10: (TS22, RNA in situ) PMID:14681479
- Hspb7: (TS22, RNA in situ) PMID:14681479
- Hspb8: (TS22, RNA in situ) PMID:14681479
- Iars1: (TS22, RNA in situ) PMID:14681479
- Iars2: (TS22, RNA in situ) PMID:14681479
- Id3: (TS20, RNA in situ) PMID:7655079; (TS21, RNA in situ) PMID:7655079
- Ide: (TS22, RNA in situ) PMID:14681479
- Idh1: (TS22, RNA in situ) PMID:14681479
- Idh2: (TS22, RNA in situ) PMID:14681479
- Idh3a: (TS22, RNA in situ) PMID:14681479
- Idh3g: (TS22, RNA in situ) PMID:14681479
- Ifitm1: (TS23, RNA in situ) PMID:21267068
- Igf2 (insulin-like growth factor 2): (TS22, RNA in situ) PMID:14681479
- Il10rb: (TS22, RNA in situ) PMID:14681479
- Il16: (TS23, RNA in situ) PMID:21267068
- Impa1: (TS22, RNA in situ) PMID:14681479
- Irx5: (TS15, RT-PCR) PMID:18023262
- Isl1: (TS15, RT-PCR) PMID:18023262
- Itga3: (TS22, RNA in situ) PMID:14681479
- Itga9: (TS28, immunohistochemistry) PMID:8601035
- Jag1: (TS17, RNA in situ) PMID:9108364; (TS20, RNA in situ) PMID:10556292
- Kars1 (lysyl-tRNA synthetase 1): (TS22, RNA in situ) PMID:14681479
- Kif11: (TS22, RNA in situ) PMID:14681479
- Kif15: (TS22, RNA in situ) PMID:14681479
- Kif4 (kinesin family member 4): (TS22, RNA in situ) PMID:14681479
- Kif5b: (TS22, RNA in situ) PMID:14681479
